increased calcium import
Schizosaccharomyces pombe, PomBase single-locus phenotype annotations

A cellular process phenotype observed in the vegetative growth phase of the life cycle in which the import of calcium ions into a cell occurs to a greater extent than normal.

Identifier: FYPO:0004203
Synonyms: increased calcium import during vegetative growth; increased calcium import into cell; increased calcium ion import; increased calcium ion import across plasma membrane; increased calcium uptake; increased cellular calcium import
Parent terms: is a abnormal calcium import

Genes whose perturbation gives this phenotype (2):
- cfr1 (CHS5-like protein Cfr1): cfr1delta (deletion, cell growth assay) PMID:34349749
- ncs1 (calcium-binding protein): ncs1delta (deletion, Substance quantification) PMID:20018864
